Disease: Dysplasia of anus
Species: Homo sapiens
Database: DisGeNET, all sources
UMLS: C0347129
Class: Neoplastic Process

Score below 0.1, mostly text-mined (21):
CDKN2A, H3P10, IL9, TNF, STS, CDKN1A, CSF3R, ELANE, STMN1, MT-CO2, PCNA, PTGS2, CCL2, TP53, HAX1, ACAD8, PYCARD, MACROH2A2, WNT10A, LINC01191, MTCO2P12
